Organism: Homo sapiens
Source: ChEA3 tissue library, skin
Content: genes co-expressed with the factor in samples of this tissue

Co-expressed genes (300):
NPY, EEF1A2, PAGE2, SSTR5, CD70, CDK5R2, CSAG2, AC104532.2, RP11-341D18.5, MAGEA4, RP3-406C18.2, MAGEA2, MANEAL, C19orf81, SHISA8, LONP1, GATA4, HSP90AA1, PAGE5, HNRNPAB, XAGE1B, SMS, UBE2SP2, CHERP, PPM1G,
MAGEA3, HNRNPA1, PRKCSH, AC009299.5, PTBP1, XAGE1A, TMEM59L, UBE2S, HBE1, KCNH3, MAFA, KHSRP, NOMO3, HSPD1, HMX2, IQCJ-SCHIP1, CT45A5, H3P16, CSAG4, LRRC59, PRPF19, CSAG1, HNRNPA2B1, RP13-644M16.2, PRAMEF34P,
HSPH1, PRAMEF8, NKX1-1, RAVER1, NKX2-4, OR2W3, HLA-W, PCDHB6, U2AF2, C1QL1, EIF5A, CHST1, CT45A1, LRWD1, FTSJ3, TAF15, HMGN2P3, PRRC2A, TOMM20, SF3B4, ARL14EPL, TWNK, PTGES3, AATF, UPF1,
DHX37, NUCLEOLIN, MAGEA11, TCF15, DAZAP1, EIF3C, MAGEA6, FAM3C2P, GAPDH, CTD-2287O16.3, CKS1BP3, NOC2L, FARSA, RRS1, ZC3H18, EPOP, IRAK1, TPM3, TRAP1, C1QL4, CT45A3, MAP1S, NPM1, MOS, ENO2,
STIP1, SF3A1, HLA-C, NUDC, CT45A6, SF3B2, NOLC1, HCN2, HSP90AB1, EEF2, NUP188, BAHD1, GTSF1, HDAC1, CSAG3, PRAMEF4, GNG13, NACC1, AD000091.3, PARP1, C1QBP, TBX20, DMRT2, SEZ6L2, RP11-496I2.5,
PRR35, PCDHB17P, QSOX2, MAGEA5P, SLC45A3, PABPC1, MNX1, HYOU1, MGAT2P2, MAGEA2B, MYBBP1A, CCT7, RUMY2, BSG, FUBP3, CT45A10, CALR, HNRNPM, PPAN-P2RY11, HSPA9, SF3B3, DHX30, RP11-415I12.2, MAGOH, CERS1,
FAM171A2, PELP1, NRGN, NOMO2, EIF3B, TRIM49D2, MAGEA12, HSPA8, YBX1, TOP1, PKM, E2F4, MGAT2P1, PRAMEF20, KCNJ4, RPA1, SERBP1, LHX1, UBA1, BHLHA9, CTB-60B18.17, FAM90A27P, CCT3, PFDN2, SAFB2,
DUXAP8, RP11-761N21.2, RRP12, TMEM151A, VWA5B2, TCOF1, ATXN2L, TLX3, FAM222A, LHX5, CERS2, MPP2, HMX1, QRFPR, ANP32A, LEUTX, LAS1L, TOMM40, DSCR4, TUFM, WDR5, SYT3, SOHLH2, SART1, IL13RA2,
PPP6R1, AARS1, MEPCE, CTC-326K19.6, CDC25A, PRAMEF2, P2RX2, PRAMEF11, NOP2, DTL, ELAC2, POM121C, RUMY3, CCT4, LPCAT1, PANX2, HDGF, TSR1, SAFB, RPL8, TEX19, EFTUD2, NCAPD3, CRHR1, GAR1,
MBD3L4, SLC25A22, BRSK2, RAD23A, LRFN1, ZBTB12, MARS1, NKX2-8, GOLM1, KLC2, PRAMEF15, SF3A2, NONO, FBXL19, PABPC4, CTC-273B12.7, DARS2, ASF1B, RFWD3, MCM2, RUMY4, MYBL2, POLD1, GPAT3, TSSK5P,
ZP3RP, HMGA1P1, YRDC, RP11-432M8.12, MCM7, NEU1, CAD, CADM4, B4GALNT4, CTAG1A, ENO1, PYCR2, SNRPB, YWHAE, NOMO1, UBQLN1, RNPS1, UBE2I, IGHVII-44-2, RHOXF1P1, UBE2M, WT1, ZAR1L, ALYREF, CDT1,
TRIM43B, PRPF8, DSCC1, PPP1R26, KIFC1, RCC1, RNF40, B4GALT5, CELSR3, KPNB1, MTHFD1, ETF1, B4GALNT1, MCM4, BCL2L12, RPL6, UBE2O, KCTD5, RPP25, LA16C-60H5.7, RBM8A, PSME3, SAMD1, FBXL16, TENT5D

Transcription factor: HMX3 (H6 family homeobox 3)
